# GO0009266 response to temperature stimulus

Organism: Homo sapiens
Source: miEAA, miRWalk GO mature

microRNAs (11):
hsa-let-7b-5p, hsa-miR-106b-5p, hsa-miR-124-3p, hsa-miR-130b-3p, hsa-miR-182-5p, hsa-miR-26b-5p, hsa-miR-296-3p, hsa-miR-335-5p, hsa-miR-375-3p, hsa-miR-93-5p, hsa-miR-98-5p
